Organism: Homo sapiens
Source: KEA3, PhosphoNetworks.rawKSI library
Content: substrates found on protein microarrays (PhosphoNetworks)

Substrates (27):
- NEUROD1 (neuronal differentiation 1)
- NFATC4 (nuclear factor of activated T cells 4)
- PDHX (pyruvate dehydrogenase complex component X)
- OTUD7B (OTU deubiquitinase 7B)
- RBM17 (RNA binding motif protein 17)
- LUZP1 (leucine zipper protein 1)
- PLK1 (polo like kinase 1)
- CSRP3 (cysteine and glycine rich protein 3)
- NAP1L1 (nucleosome assembly protein 1 like 1)
- EIF2AK2 (eukaryotic translation initiation factor 2 alpha kinase 2)
- UBXN1 (UBX domain protein 1)
- TRIP10 (thyroid hormone receptor interactor 10)
- MLX (MAX dimerization protein MLX)
- CAMKK1 (calcium/calmodulin dependent protein kinase kinase 1)
- EIF4B (eukaryotic translation initiation factor 4B)
- PLCD4 (phospholipase C delta 4)
- MAPK1 (mitogen-activated protein kinase 1)
- PLG (plasminogen)
- SRSF4 (serine and arginine rich splicing factor 4)
- FBP1 (fructose-bisphosphatase 1)
- LIG1 (DNA ligase 1)
- WDR45B (WD repeat domain 45B)
- MTA1 (metastasis associated 1)
- ZHX1 (zinc fingers and homeoboxes 1)
- XRCC4 (X-ray repair cross complementing 4)
- CSDC2 (cold shock domain containing C2)
- PRKACB (protein kinase cAMP-activated catalytic subunit beta)

Kinase: DCLK1 (doublecortin like kinase 1)
